Organism: Schizosaccharomyces pombe
Source: PomBase single-locus phenotype annotations

Genes whose perturbation gives this phenotype (1):
- bub1 (protein kinase Bub1): bub1-deltaN (partial_amino_acid_deletion, Not assayed or wild type, Chromatin immunoprecipitation experiment) PMID:19965387

Phenotype: increased histone H2A phosphorylation at silent mating-type cassette during meiosis I
A cellular process phenotype in which histone H2A phosphorylation occurs to a greater extent than normal at the silent mating-type cassette during the first meiotic nuclear division. All histone H2A phosphorylation may be affected, or phosphorylation of specific sites on histone H2A may be increased.
Identifier: FYPO:0006462
Synonyms: increased histone H2A phosphorylation at silent mating-type cassette during first meiotic nuclear division; increased histone H2A phosphorylation at silent mating-type region during meiosis I
Parent terms: is a increased protein phosphorylation during meiosis I; is a abnormal protein modification during meiotic cell cycle
